Organism: Homo sapiens
Source: Enrichr library GO Biological Process 2026
Set type: genes annotated to a Gene Ontology biological process
Resource: http://www.geneontology.org/

Genes (21):
GDF3 BMP4 ROCK1 SFRP4 IL20 DLL1 MAFF SGPP1 MAFG SULT2B1 KLF7 SFN DSG1 ABCA12 KDF1 ZFP36L1 ERBIN ROCK2 ERRFI1 AQP3 ZFP36

Gene set: Regulation of Epidermal Cell Differentiation (GO:0045604)
